# glycosaminoglycan catabolic process

Organism: Canis lupus familiaris
Source: Gene Ontology annotations
Aspect: biological process
Evidence codes: IBA biological aspect of ancestor; IEA electronic annotation

The chemical reactions and pathways resulting in the breakdown of glycosaminoglycans, any one of a group of linear polysaccharides composed of repeating disaccharide units.

Genes annotated directly (1):
- SGSH (N-sulfoglucosamine sulfohydrolase): involved in, IBA; IEA

Further genes annotated to more specific terms (17):
CEMIP2, GUSB, HEXA, HEXB, HMMR, HYAL1, HYAL4, HYAL6, LYG1, LYG2, LYVE1, PGLYRP1, PGLYRP2, SLC9A1, SPAM1, STAB2, TGFB1

Identifier: GO:0006027
Synonyms: glycosaminoglycan breakdown; glycosaminoglycan catabolism; glycosaminoglycan degradation
Parent terms: is a aminoglycan catabolic process; is a glycosaminoglycan metabolic process
Child terms with annotated genes: peptidoglycan catabolic process (4); hyaluronan catabolic process (13)
